Phenotype: resistance to chemicals: decreased (3-bromopyruvate)
Species: Saccharomyces cerevisiae S288C
Database: Saccharomyces Genome Database phenotype annotations
Parent terms: is a resistance to chemicals: decreased

Genes whose perturbation gives this phenotype (27):
- ZWF1 (glucose-6-phosphate dehydrogenase): null, classical genetics, hypersensitive PMID:26862728
- WHI2 (Whi2p): null, classical genetics, hypersensitive PMID:26862728
- PYC1 (pyruvate carboxylase 1): null, classical genetics, hypersensitive PMID:26862728
- MEC1 (protein kinase MEC1): reduction of function, classical genetics, YPD PMID:32397119
- MIG1 (transcription factor MIG1): null, classical genetics, hypersensitive PMID:26862728
- POR1 (porin POR1): null, classical genetics, hypersensitive PMID:26862728; null, classical genetics PMID:34205737
- TPK1 (cAMP-dependent protein kinase catalytic subunit TPK1): null, classical genetics, hypersensitive PMID:26862728
- OAC1 (Oac1p): null, classical genetics, moderately sensitive PMID:26862728
- TKL1 (transketolase TKL1): null, classical genetics, moderately sensitive PMID:26862728
- RAD59 (Rad59p): reduction of function, classical genetics, YPD PMID:32397119
- YCK1 (serine/threonine protein kinase YCK1): null, classical genetics, hypersensitive PMID:26862728
- SOD2 (superoxide dismutase SOD2): null, classical genetics PMID:34205737
- LPD1 (dihydrolipoyl dehydrogenase): null, classical genetics, moderately sensitive PMID:26862728
- YKU70 (ATP-dependent DNA helicase YKU70): reduction of function, classical genetics, YPD PMID:32397119
- TAL1 (sedoheptulose-7-phosphate:D-glyceraldehyde-3-phosphate transaldolase TAL1): null, classical genetics, moderately sensitive PMID:26862728
- IDH2 (isocitrate dehydrogenase (NAD(+)) IDH2): null, classical genetics, moderately sensitive PMID:26862728
- MGM101 (Mgm101p): null, classical genetics PMID:34205737
- MIR1 (Mir1p): null, classical genetics, hypersensitive PMID:26862728
- MPC2 (mitochondrial pyruvate carrier): null, classical genetics, moderately sensitive PMID:26862728
- RAD52 (recombinase RAD52): reduction of function, classical genetics, YPD PMID:32397119
- IDH1 (isocitrate dehydrogenase (NAD(+)) IDH1): null, classical genetics, moderately sensitive PMID:26862728
- KGD1 (alpha-ketoglutarate dehydrogenase KGD1): null, classical genetics, hypersensitive PMID:26862728
- ACO2 (aconitate hydratase ACO2): null, classical genetics, moderately sensitive PMID:26862728
- HMI1 (ATP-dependent 3'-5' DNA helicase): null, classical genetics PMID:34205737
- MPC1 (pyruvate transporter MPC1): null, classical genetics, hypersensitive PMID:26862728
- SDH1 (succinate dehydrogenase flavoprotein subunit SDH1): null, classical genetics, moderately sensitive PMID:26862728
- MDH1 (malate dehydrogenase MDH1): null, classical genetics, moderately sensitive PMID:26862728
